# PMC9712105-41375 2022 1726 MOESM2 ESM.xlsx-S7 Transcripts Up In resistant-Unnamed 1

Organism: Homo sapiens
Source: Enrichr library Rummagene signatures
Set type: gene sets mined from supplementary tables of open-access papers
Resource: https://rummagene.com/

Labelled up (226):
ADGRE2, ADGRE5, ADGRG1, AIG1, AKAP12, ALKBH3, AMH, ANKRD28, APBB2, APC, ARL1, ASPM, ATF6, B3GLCT, B4GALT6, BABAM2, BCL6B, BCL9, BICD1, BIN1, BLNK, BRIP1, BRWD3, C1QTNF4, C1RL,
C9, CALML4, CBR4, CCDC69, CCNB1, CD164, CD34, CD9, CD99, CDK9, CHRFAM7A, CHRNA7, CNOT10, COL23A1, COL5A1, COPS2, CPT1A, CREB3L4, CREG2, CSF3R, CSNK2A1, CSNK2A3, CTHRC1, CYP46A1, DERA,
DHRS7, DIP2B, DMAC2, DPEP1, DSTN, DUSP14, DYSF, ECM1, EFNA1, EIF1B, ELP3, ERG, ERGIC2, EVI2B, F11R, FBXL5, FBXO34, FBXW7, FERMT2, FGF16, FGFR1, FNDC3B, FRZB, FSCN1, FUT7,
FXYD2, FXYD5, FYN, GGH, GNAI3, GPR160, GRIK5, GSE1, GSKIP, GSPT2, GYPC, H1-10, H6PD, HHAT, IFITM2, IFITM3, IGF2BP2, INAFM2, JKAMP, KCNE3, KDM5B, KDSR, KLHL12, KLHL23, KMT2A,
LAPTM4A, LARGE2, LARP1B, LAX1, LIG4, LIMD1, LIN9, LMBRD2, LRRC37A, LRRC37A2, LRRC37A3, LRRC37B, MARCHF8, MBIP, MDK, MDM2, MELK, MME, MPO, MPST, MSANTD3, MYLK, NDC1, NEK1, NEXN,
NFE2, NGLY1, NOA1, NRP1, NSD3, NSMCE1, NUP43, OLFML2A, OSBPL10, P2RY14, PALM, PARG, PDCD6IP, PDE8B, PDPK1, PDPK2P, PEMT, PIK3C2A, PLAGL2, PLCH1, PLXND1, PPIP5K2, PPP1R11, PRAM1, PRCD,
PRKD2, PRKRA, PRRT3, PSMG2, PTPN12, PXDN, RAB5A, RALGPS2, RAP1GAP2, RASGEF1A, RCAN1, RFX8, RGP1, RIPOR1, RNF38, RPF1, RUFY2, RUMY1, RUMY2, RUMY3, RUMY4, SBF2, SCCPDH, SCN1B, SDK2,
SERPINE2, SFXN5, SH3GLB1, SHANK3, SIX3, SLC15A4, SLC25A36, SLC25A40, SLC25A43, SLC35E3, SMIM24, SNAPC3, SORBS1, SPINT1, SRP9, ST3GAL6, STK38, SV2C, SYNE2, TBX21, TCF7, THAP2, TMEM225, TMEM92, TMX4,
TNFRSF1A, TPO, TSHZ1, TSPAN5, TTK, TVP23B, TVP23C, TVP23C-CDRT4, TXLNG, UBE2E2, UBXN7, WARS2, WFS1, XBP1, YTHDF1, ZBED3, ZCCHC7, ZDHHC2, ZNF260, ZNF267, ZNF395, ZNF45, ZNF467, ZNF644, ZNF836,
ZNF841

Study: PMC9712105
